Organism: Homo sapiens
Source: ChEA3 tissue library, lymphatic
Content: genes co-expressed with the factor in samples of this tissue

Co-expressed genes (300):
DASS-397D15.4, IGHV4-34, ASH2LP1, IGLV3-19, OR7E22P, ALOX5, BCRP4, RP11-119H12.4, AK4P3, CH17-232I21.1, IGLVVI-22-1, PSD2, CTD-2547E10.5, IGLV10-67, RP11-1134I14.6, FADS3, IGLVI-56, OR1H1P, RP11-421K23.1, RP11-78F17.3, DKKL1, NPBWR2, TLE1P1, AC087350.1, RGS12,
RP11-517P14.7, IGKV2OR2-10, LINC03043, SCAMP5, RGS2, SMIM14, ZNF595, TAAR6, OR7E154P, PRAMENP, RP11-368J21.4, WNT3, RP11-793I11.1, KLF10, OR13A1, B3GAT1, RP11-359P18.7, RP11-91K8.4, GPHA2, PRRT4, CUX2P1, RP11-34P13.16, SLC25A47P1, MAJIN, POM121L1P,
CTC-503J8.2, CTD-3093B17.2, RP11-561C5.7, FCRL2, FAM81A, LL22NC03-23C6.12, NUDT11, KRT18P17, KBTBD6, EPHA10, CENPVL1, RP11-141O19.1, HLA-DRB9, IGLV11-55, WARS1P1, MYBL2, SUMO1P1, BNIP3P15, OR52N3P, CENPVL3, LL0XNC01-240C2.1, WDR64, LOC100421166, RP11-146E23.2, CPXM1,
SUMO2P19, SYCP2L, TBC1D9, ZFYVE9P2, MEX3B, KCNA5, ADM2, STRCP1, DCLK2, IGHV7-34-1, AC026954.6, IGKV2OR2-7, IGKV2OR2-7D, SRSF9P1, LRRIQ4, IGHVII-78-1, TRAF4, RP11-404K5.1, CTD-3057O21.1, RP11-535M15.2, AK4P4, RP11-1252D15.1, MDK, RPL34P17, KCNK9,
RP11-242D8.3, RP11-520P18.1, RP11-379K17.5, PLEKHA2, SEPTIN14P2, DHTKD1, CTD-2012J19.2, ZNF251, RP11-677M14.5, OR52N2, MFHAS1, IL12A, CRYM, IGLVI-68, KCNG2, CCND1, ROR1, LL22NC03-80A10.11, RP5-831C21.1, AC080125.1, NSG1, MAGED4B, VANGL2, ENC1, SALL4P6,
PPP1R17, FUT5, TMSB15A, IGKV2OR2-2, ANXA6, GGTLC2, ZNF300, KYNUP3, KLF6, VPS37D, MTSS1, ADGRB1, RP11-613E4.4, RPL39P36, OR2H2, RALGPS2, FAM43A, PLEKHG4B, RNF139, TUBB2B, EIF5, TENT5C, AC016629.7, LRRC14B, SEPTIN14P4,
RP11-271K11.1, AF001550.9, ABCA6, EPS15L1, MLLT10P2, IGLV5-52, RP9P, CFAP184, CD79A, BNIP3P17, ZNF487, RP11-803B1.2, TREML4, STSP1, DUSP22, MTCYBP21, ZNF532, CHL1, LRIT3, DIP2C, BNIP3P11, RUFY3, AC114776.1, IGKV1D-22, CTB-161M19.1,
CTD-3018O17.5, TRPC3, PHYHD1, MSGN1, EDDM3DP, RP11-1281K21.3, RP11-12A20.12, RP11-345J4.6, RP11-381E24.1, RHOH, AC009784.4, HNRNPDL, SNX29P2, ADAMTS7P1, C19orf18, GNAZ, CTD-2509G16.3, USP6NL, CTC-260E6.9, FCRL3, FAM90A11, PHEX, ICOSLG, LL22NC03-30E12.11, SKOR1,
TMSB4XP6, TIMELESS, ADD1, CTD-2583A14.1, TMEM31, AC004941.5, RSPH14, AC006449.1, AC006449.2, ATL1, FOSB, RP11-843B15.1, RP11-640N20.1, ATP2A3, E2F1, CYCSP10, OPRL1, RUBCNL, HPCAL1, CYB561A3, HSPD1P18, SRSF6, BEND4, RGS1, CXXC4,
SCML2P2, CLDN23, HNRNPA0, RNGTT, SMARCD1, ACADM, PRSS56, RP11-811I15.1, PDCL3P5, CYFIP2, ZNF603P, ZNF239, RP11-15H7.2, ZNF117, RP11-427P5.3, SEPTIN9, SPG21, UBE2O, CTA-150C2.20, TEX22, SNN, RP1-125I3.4, CCNB3, ARL5B, RBM38,
RP11-206L10.17, LL22NC03-30E12.13, GM2A, RPS15AP36, HLA-DRB7, TTC24, SEL1L3, KLHL13, CABLES1, RP11-1134I14.2, LL22NC03-23C6.15, C16orf96, DBIL5P, IGLVIV-59, FAM90A12, ZNF311, PPP1R15A, FAM76B, APBB1IP, PLEKHG1, DOP1B, OSER1, CD79B, AF146191.6, CTD-2547E10.3,
PKD1P6, MIOX, HSPA7, CACNA1F, OTUD1, CDK18, SMARCB1, GALNT8, FCRLA, RP13-346H10.2, TCEAL5, IFT57, JUND, AC108938.3, HOMER2P1, IGKV2D-30, MARCKSL1, ATP6V1G1P2, DASS-397D15.5, TBC1D1, RP11-57G22.1, KHDRBS2, AC068134.10, LHX2, RP11-22B23.2

Transcription factor: YBX2 (Y-box binding protein 2)
